Organism: Danio rerio
Source: Gene Ontology annotations
Aspect: biological process
Evidence codes: IBA biological aspect of ancestor; IEA electronic annotation

Genes annotated directly (3):
- dbnlb (drebrin like b): involved in, IBA
- actb2 (actin, beta 2): involved in, IEA
- si:dkey-40c11.2 (si:dkey-40c11.2): involved in, IBA

GO term: postsynaptic actin cytoskeleton organization
A process that is carried out at the cellular level which results in the assembly, arrangement of constituent parts, or disassembly of cytoskeletal structures comprising actin filaments and their associated proteins in the postsynaptic actin cytoskeleton.
Identifier: GO:0098974
Parent terms: is a actin cytoskeleton organization; is a postsynaptic cytoskeleton organization
